Organism: Homo sapiens
Source: Probes & Drugs

Targets (7):
- CYP1A2 (cytochrome P450 family 1 subfamily A member 2): biochemical pActivity 4.66
- CYP2C19 (cytochrome P450 family 2 subfamily C member 19): biochemical pActivity 4.59
- CYP2C9 (cytochrome P450 family 2 subfamily C member 9): biochemical pActivity 4.3
- CYP2D6 (cytochrome P450 family 2 subfamily D member 6 (gene/pseudogene)): biochemical pActivity 4.27
- CYP3A4 (cytochrome P450 family 3 subfamily A member 4): biochemical pActivity 4.49
- SLC22A11 (solute carrier family 22 member 11): inhibitor; biochemical pActivity 5.28; cellular pActivity 5.69
- SLC22A12 (solute carrier family 22 member 12): inhibitor; biochemical pActivity 4.94; cellular pActivity 5.14; drug target

Compound: LESINURAD
